Organism: Homo sapiens
Source: Alliance of Genome Resources disease annotations
Evidence codes: IAGP association of genotype and phenotype

Associated genes (1):
- SLC16A12 (solute carrier family 16 member 12): implicated, IAGP

Disease: cataract 47
A cataract that has material basis in heterozygous mutation in the SLC16A12 gene on chromosome 10q23, characterized by progressive juvenile cataract with microcornea.
Identifier: DOID:0070353
Synonyms: CJMG; CTRCT47; JUVENILE CATARACT-MICROCORNEA-RENAL GLUCOSURIA SYNDROME; juvenile cataract with microcornea; juvenile cataract with microcornea and glucosuria; SLC16A12-RELATED CONDITION
Parent terms: is a autosomal dominant disease; is a cataract; is a renal glycosuria
